microRNA set: CTD-2314I6.1
Species: Homo sapiens
Database: miEAA, NPInter mature

microRNAs (1):
hsa-miR-106a-3p
